Organism: Homo sapiens
Source: Comparative Toxicogenomics Database

Marker or mechanism genes (7):
- IGFALS (insulin like growth factor binding protein acid labile subunit): PMID 14762184, 17726072
- KISS1R (KISS1 receptor): PMID 21527035
- LEPR (leptin receptor): PMID 17229951
- BSCL2 (BSCL2 lipid droplet biogenesis associated, seipin): PMID 25462787
- LHB (luteinizing hormone subunit beta): PMID 15602022
- KISS1 (KiSS-1 metastasis suppressor): PMID 21527035
- CRH (corticotropin releasing hormone): PMID 20002962

Disease: Puberty, Delayed
Identifier: MESH:D011628
